Organism: Homo sapiens
Source: miEAA, NPInter mature

microRNAs (31):
hsa-miR-101-3p, hsa-miR-1279, hsa-miR-1283, hsa-miR-1284, hsa-miR-183-3p, hsa-miR-19a-3p, hsa-miR-19b-1-5p, hsa-miR-218-1-3p, hsa-miR-2276-3p, hsa-miR-3123, hsa-miR-3145-3p, hsa-miR-3161, hsa-miR-3171, hsa-miR-320a-3p, hsa-miR-320b, hsa-miR-320c, hsa-miR-320d, hsa-miR-370-3p, hsa-miR-496, hsa-miR-499a-3p, hsa-miR-520d-3p, hsa-miR-524-3p, hsa-miR-544a, hsa-miR-548e-3p, hsa-miR-576-3p,
hsa-miR-584-5p, hsa-miR-600, hsa-miR-610, hsa-miR-630, hsa-miR-9-3p, hsa-miR-93-3p

microRNA set: TMEM47
